Organism: Homo sapiens
Source: Enrichr library ARCHS4 Kinases Coexp
Set type: genes whose expression correlates most with the named gene across public RNA-seq samples
Resource: http://amp.pharm.mssm.edu/archs4

Genes (299):
ZNF276, USP15, AC068657.2, CYLD, CARD11, PPM1M, ITSN2, ARHGDIB, CORO1A, ARHGAP25, GMIP, CTSS, DEF6, NAGK, MAP4K2, DENND2D, ICAM3, SH3BP2, LAT, DENND1C, SIGLEC9, BTN3A1, NHSL2, IKZF3, EMB,
STARD5, RBL2, GIMAP1-GIMAP5, SLC12A9, NCKAP1L, ADAM8, PARP8, APBB1IP, THEMIS2, CASP1, SYTL1, FPR2, INPP5D, AKNA, CSF2RB, RESF1, AOAH, TRAV24, CLEC4E, PIK3R5, CFLAR, STK10, SIDT1, RASAL3, SCIMP,
HCK, SORL1, LIMD2, CFP, FGL2, ITK, ARRB2, GBP2, SEMA4D, CEACAM3, TMC8, NCF4, DPEP2, CLN3, VSIR, TPCN2, PARP15, BTG1, ADCY7, B2M, IRF2, DUSP16, ITGA4, TNFRSF10C, CLEC12A,
ETS1, PLEKHM1P1, P2RY13, ARHGAP4, ABCA7, CD6, LILRA1, MAP3K1, FYB1, IL16, WAS, ARHGEF1, SEPTIN1, FCGR3B, FAM78A, NLRC5, PTPRC, ADGRG3, STK4, TAGAP, STAT6, LSP1, SP110, DMAC1P1, LAPTM5,
MYO1F, IKZF1, FCN1, PLCB2, TAP1, ITGAX, NAIP, PIK3CD, ALOX5, ANKRD44, IL17RA, LILRA5, TC2N, SASH3, TLR2, RHOG, HLA-B, PARVG, RASA2, SPATA13, GIMAP2, DPYD, EVI2B, RASGRP2, LILRB3,
TLR1, TRIM38, RIPOR2, IL27RA, PIK3CG, HELB, ACAP1, ATG16L2, CDC42SE1, RP11-564A8.8, APOL6, CLEC12B, JAK3, HLA-E, FGR, MBNL1, PRKCH, SLA2, CYTH4, JAML, CYTIP, NLRC4, TLR4, CASP8, HPSE,
NLRP1, UBA7, BTN3A3, ARHGAP9, MX2, LDLRAP1, LCP1, SUSD6, SELL, SAMHD1, LRCH4, IRAK3, LCP2, RPL12P20, FPR1, ADGRE2, SYNE3, CD48, TMEM154, CXCR2, ARHGAP45, RASSF2, C5AR2, IL7R, LST1,
IL10RA, NLRC3, TLR6, PSD4, CD37, CLEC7A, ARHGAP27, SAP25, CCDC88B, TXNIP, MPEG1, LILRA2, SMAP2, DOCK10, TMC6, IGSF6, TLR8, ADGRE5, SIRPB1, TRIM22, CYTH1, CASP4, C19orf38, CARD8, MKNK1,
DOCK2, RASGRP4, GVINP1, MOB3A, SP100, VNN2, ATM, LYST, RAB27A, LRRC25, GPSM3, SNX20, VAV1, MXD1, SSH2, GIMAP8, RPS6KA1, STK38, TXK, CTD-2207O23.3, TEP1, RASSF3, FGD3, ARHGAP30, LILRA6,
PCSK7, NCF2, PLEKHA2, GIMAP1, RNF149, PLEKHM1, ZNF831, SIRPB2, CYBC1, PTPN6, RCSD1, PSTPIP1, PTPRJ, DTX3L, ITGB2, AKAP13, ABTB1, NLRP12, PTAFR, MLKL, SP140L, TMEM71, ZAP70, SIGLEC10, NBEAL2,
SLC12A6, FFAR2, ZNF101, FLI1, TNFRSF14, DDX60L, SYK, ORAI2, MR1, MNDA, IL12RB1, RNF166, APOBEC3A, TRAF3IP3, TRANK1, RASSF5, FGD2, GCA, NFAM1, MEFV, MYO1G, ADGRE3, HLA-A, SIGLEC14, IL6R,
CTB-133G6.1, TNFRSF1B, CD53, ITGAL, CD244, STXBP2, CD3E, GRK2, CPPED1, HCLS1, EVI2A, FMNL1, KRR1P1, LYN, C11orf21, DOCK8, ADGRE4P, TBC1D10C, ZDHHC18, ATP2A3, NOD2, NCF1C, C1orf162, IRF1

Set: IRAK4 human kinase ARCHS4 coexpression
